Gene set: hermaphrodite genitalia morphogenesis (GO:0048815)
Species: Caenorhabditis elegans
Database: WormEnrichr library GO Biological Process 2018
Set type: genes annotated to a Gene Ontology biological process

Genes (9):
cdk-2, lfe-2, rrf-1, cogc-1, pat-4, itr-1, cye-1, ipp-5, unc-112
